regulation of T cell chemotaxis
Macaca mulatta, Gene Ontology annotations

Any process that modulates the rate, frequency or extent of T cell chemotaxis. T cell chemotaxis is the directed movement of a T cell in response to an external stimulus.

Identifier: GO:0010819
Parent terms: is a regulation of lymphocyte chemotaxis; is a regulation of T cell migration
Regulates: regulates T cell chemotaxis
Child terms with annotated genes: positive regulation of T cell chemotaxis (9)
Aspect: biological process
Evidence codes: IEA electronic annotation

Genes annotated directly (1):
- CXCL10 (C-X-C motif chemokine ligand 10): involved in, IEA

Further genes annotated to more specific terms (9):
- CXCL13 (C-X-C motif chemokine ligand 13)
- ADAM17 (ADAM metallopeptidase domain 17)
- ADAM10 (ADAM metallopeptidase domain 10)
- OXSR1 (oxidative stress responsive kinase 1)
- STK39 (serine/threonine kinase 39)
- WNT5A (Wnt family member 5A)
- CCR2 (C-C motif chemokine receptor 2)
- CCL5 (C-C motif chemokine ligand 5)
- WNK1 (WNK lysine deficient protein kinase 1)
